# SOCS4

Organism: Homo sapiens
Source: Harmonizome dataset Pathway Commons Protein-Protein Interactions
Set type: interacting protein
Association: protein-protein associations from low-throughput or high-throughput protein-protein interaction data
Measurement: association by data aggregation

suppressor of cytokine signaling 4. The protein encoded by this gene contains a SH2 domain and a SOCS BOX domain. The protein thus belongs to the suppressor of cytokine signaling (SOCS), also known as STAT-induced STAT inhibitor (SSI), protein family. SOCS family members are known to be cytokine-inducible negative regulators of cytokine signaling. Two alternatively spliced transcript variants encoding the same protein have been found for this gene. [provided by RefSeq, Jul 2008] (NCBI Entrez Gene Database, 122809)

Genes (11):
CUL5 EGFR ELOB ELOC JAK1 JAK2 MDFIC NR4A1 NRF1 SPRY1 VWF

Link: http://www.ncbi.nlm.nih.gov/gene/122809
